protein import into the intermembrane space via the disulfide relay system
Homo sapiens, Gene Ontology annotations

The import of small cysteine-containing proteins from the cytosol across the outer mitochondrial membrane via the TOM complex driven by oxidative folding.

Identifier: GO:0160203
Synonyms: MIA pathway; mitochondrial disulfide relay system; mitochondrial intermembrane space assembly pathway
Parent terms: is a protein import into mitochondrial intermembrane space
Aspect: biological process
Evidence codes: IBA biological aspect of ancestor; IDA direct assay; IMP mutant phenotype; TAS traceable author statement

Genes annotated directly (3):
- AIFM1 (apoptosis inducing factor mitochondria associated 1): involved in, IMP PMID:20111043; TAS PMID:35994922; IDA PMID:39806100; IBA
- CHCHD4 (coiled-coil-helix-coiled-coil-helix domain containing 4): involved in, IMP PMID:16185709; IMP PMID:21059946; IMP PMID:23676665; IMP PMID:37159021
- GFER (growth factor, augmenter of liver regeneration): involved in, IDA PMID:21383138
